Organism: Homo sapiens
Source: Enrichr library GeneSigDB
Set type: gene signatures transcribed from tables of published papers
Resource: https://pubmed.ncbi.nlm.nih.gov/22110038/

Genes (17):
ABAT EIF3J PI4K2A THUMPD2 PSMC2 IPCEF1 GALC PABPC4 NPEPPS NCF1C DPYD AC026271.5 PUDP FNBP1 IMPDH1 ACOX1 AHCYL1

Set: 18722011-SuppTable2f
Study: PMID:18722011
